GO term: positive regulation of mast cell cytokine production
Species: Sus scrofa
Database: Gene Ontology annotations
Description: Any process that activates or increases the frequency, rate, or extent of mast cell cytokine production.
Identifier: GO:0032765
Synonyms: up regulation of mast cell cytokine production; up-regulation of mast cell cytokine production; upregulation of mast cell cytokine production
Parent terms: is a regulation of mast cell cytokine production; is a positive regulation of myeloid leukocyte cytokine production involved in immune response
Regulates: positively regulates mast cell cytokine production
Aspect: biological process
Evidence codes: ISS sequence or structural similarity

Genes annotated directly (1):
- KIT (KIT proto-oncogene, receptor tyrosine kinase): involved in, ISS
